Organism: Homo sapiens
Source: DSigDB
Evidence: ChEMBL activity

Targets (1):
- EHMT2 (euchromatic histone lysine methyltransferase 2): Potency 14125.4 nM

Compound: Nomifensine
